Organism: Homo sapiens
Source: Human Reference Atlas ASCT+B tables
Organ: allen brain
References: Siletti, Kimberly et al. 2022. "Transcriptomic diversity of cell types across the adult human brain." bioRxiv. https://doi.org/10.1101/2022.10.12.511898; https://doi.org/10.1101/2022.10.12.511898

Gene markers (2):
EBF2 PAX5

Cell type: Splat_387, allen brain
Located in: brain
